Organism: Mus musculus
Source: MSigDB 2026.2.Mm, GO biological process

Members (29):
- Ampd2 (adenosine monophosphate deaminase 2)
- Asxl1 (ASXL transcriptional regulator 1)
- Basp1 (brain abundant, membrane attached signal protein 1)
- Cd24a (CD24a antigen)
- Cd2ap (CD2-associated protein)
- Cd34 (CD34 antigen)
- Edn1 (endothelin 1)
- Ednra (endothelin receptor type A)
- Ext1 (exostosin glycosyltransferase 1)
- Foxc1 (forkhead box C1)
- Foxc2 (forkhead box C2)
- Foxj1 (forkhead box J1)
- Hs3st3a1 (heparan sulfate (glucosamine) 3-O-sulfotransferase 3A1)
- Hs3st3b1 (heparan sulfate (glucosamine) 3-O-sulfotransferase 3B1)
- Iqgap1 (IQ motif containing GTPase activating protein 1)
- Jag1 (jagged 1)
- Klf15 (Kruppel-like transcription factor 15)
- Lamb2 (laminin, beta 2)
- Magi2 (membrane associated guanylate kinase, WW and PDZ domain containing 2)
- Myo1e (myosin IE)
- Notch2 (notch 2)
- Nphs1 (nephrosis 1, nephrin)
- Nphs2 (nephrosis 2, podocin)
- Pdgfb (platelet derived growth factor subunit B)
- Pecam1 (platelet/endothelial cell adhesion molecule 1)
- Podxl (podocalyxin-like)
- Prom1 (prominin 1)
- Ptpro (protein tyrosine phosphatase receptor type O)
- Wt1 (WT1 transcription factor)

Set: GOBP_GLOMERULAR_EPITHELIUM_DEVELOPMENT
glomerular epithelium development
Exact source: GO:0072010
